# ERF13 binding targets

Organism: Arabidopsis thaliana
Source: Plant Cistrome DAP-seq (O'Malley et al. 2016)
Assay: DAP-seq on PCR-amplified, unmethylated leaf genomic DNA
Peaks: 9556
Target rule: peak summit from 1,000 bp upstream to 200 bp downstream of the gene start

Genes with a peak near their start (3048):
2-Cys Prx B, 3xHMG-box1, AAC2, AACT1, AAE14, AAE18, AAE5, AAP3, AAP8, ABCB1, ABCB20, ABCB29, ABCB3, ABCB9, ABCC7, ABCG12, ABCG31, ABCG32, ABCG42, ABCI11, ABCI12, ABCI7, ABI5, ABO5, ABR1,
ACBP4, ACBP5, ACD11, ACI1, ACO2, ACP4, ACR11, ACS4, ACT11, ADF11, ADF6, ADK1, ADR1-L2, ADT2, ADT6, AFH14, AFP2, AGD6, AGD7, AGG3, AGL30, AGL43, AGL62, AGL75, AGL99,
AGO1, AGP15, AGP16, AGP23, AGP5, AGP9, AHG2, AIL7, AK-LYS1, AKN2, AKR2, AKR4C11, ALDH3I1, ALG12, ALG3, ALIS1, ALKBH2, ALN, AMK2, AMP1, AMT1;1, AMT1;3, AMT1;4, ANT1, AOX1A,
AOX1C, APE1, APG10, APK2A, APPR6, APR2, APTX, AR401, AR781, ARFA1B, ARI8, ARIA, ARL1, ARP5, ARP6, ARR6, ASA1, ASA2, ASB1, ASG3, ASHR2, AT-HF, AT-HSFA5, AT-IE, AT-P4H-1,
At17.1, AT1G01180, AT1G01240, AT1G01453, AT1G01725, AT1G01730, AT1G01760, AT1G01870, AT1G01910, AT1G01920, AT1G02060, AT1G02150, AT1G02160, AT1G02180, AT1G02190, AT1G02330, AT1G02370, AT1G02960, AT1G02965, AT1G03020, AT1G03022, AT1G03106, AT1G03150, AT1G03280, AT1G03390,
AT1G03540, AT1G03560, AT1G03730, AT1G03740, AT1G03810, AT1G03890, AT1G04030, AT1G04090, AT1G04425, AT1G04445, AT1G04670, AT1G04720, AT1G04770, AT1G04778, AT1G04930, AT1G04945, AT1G05070, AT1G05080, AT1G05380, AT1G05780, AT1G05860, AT1G05925, AT1G05930, AT1G05960, AT1G06120,
AT1G06380, AT1G06475, AT1G06720, AT1G06730, AT1G06840, AT1G06880, AT1G06925, AT1G06960, AT1G07070, AT1G07160, AT1G07170, AT1G07440, AT1G07476, AT1G07500, AT1G07795, AT1G07820, AT1G07840, AT1G07920, AT1G08165, AT1G08270, AT1G08280, AT1G08390, AT1G08400, AT1G08410, AT1G08800,
AT1G08890, AT1G09160, AT1G09483, AT1G09580, AT1G09730, AT1G10000, AT1G10770, AT1G10980, AT1G11125, AT1G11220, AT1G11380, AT1G11470, AT1G11540, AT1G11572, AT1G11630, AT1G11640, AT1G11660, AT1G11740, AT1G11930, AT1G12030, AT1G12064, AT1G12170, AT1G12180, AT1G12250, AT1G12530,
AT1G12630, AT1G13380, AT1G13390, AT1G13610, AT1G13750, AT1G13820, AT1G14130, AT1G14205, AT1G14220, AT1G14225, AT1G14230, AT1G14345, AT1G14430, AT1G14450, AT1G14470, AT1G14686, AT1G14780, AT1G14810, AT1G14890, AT1G14930, AT1G15125, AT1G15140, AT1G15150, AT1G15160, AT1G15320,
AT1G15330, AT1G15590, AT1G15810, AT1G15825, AT1G15890, AT1G15900, AT1G16220, AT1G16290, AT1G16310, AT1G16320, AT1G16445, AT1G16650, AT1G17130, AT1G17330, AT1G17520, AT1G17665, AT1G17850, AT1G17860, AT1G18270, AT1G18335, AT1G18560, AT1G18680, AT1G18940, AT1G19020, AT1G19025,
AT1G19210, AT1G19230, AT1G19240, AT1G19490, AT1G19680, AT1G19960, AT1G20100, AT1G20290, AT1G20310, AT1G20515, AT1G20720, AT1G20730, AT1G20910, AT1G21070, AT1G21160, AT1G21327, AT1G21770, AT1G22180, AT1G22470, AT1G22750, AT1G22790, AT1G23037, AT1G23220, AT1G23300, AT1G23390,
AT1G24040, AT1G24050, AT1G24310, AT1G24350, AT1G24580, AT1G24610, AT1G25275, AT1G25530, AT1G26100, AT1G26290, AT1G26300, AT1G27060, AT1G27090, AT1G27135, AT1G27150, AT1G27170, AT1G27330, AT1G27530, AT1G27570, AT1G27590, AT1G27700, AT1G27880, AT1G28140, AT1G28280, AT1G28281,
AT1G29160, AT1G29290, AT1G29660, AT1G29740, AT1G29760, AT1G30130, AT1G30800, AT1G30845, AT1G30925, AT1G31410, AT1G31835, AT1G31840, AT1G31870, AT1G32172, AT1G32420, AT1G32520, AT1G32950, AT1G33010, AT1G33110, AT1G33250, AT1G33290, AT1G33330, AT1G33415, AT1G33840, AT1G33860,
AT1G34010, AT1G34020, AT1G34040, AT1G34150, AT1G34315, AT1G34350, AT1G34630, AT1G35210, AT1G36020, AT1G36060, AT1G36070, AT1G36150, AT1G36745, AT1G37000, AT1G42430, AT1G43910, AT1G44080, AT1G44224, AT1G44674, AT1G44770, AT1G44780, AT1G44920, AT1G44960, AT1G45100, AT1G46696,
AT1G47271, AT1G47310, AT1G47340, AT1G47497, AT1G47655, AT1G47770, AT1G47790, AT1G47900, AT1G47940, AT1G48200, AT1G48210, AT1G48280, AT1G48570, AT1G48650, AT1G48750, AT1G48870, AT1G49170, AT1G49405, AT1G49650, AT1G49790, AT1G49870, AT1G50140, AT1G50220, AT1G50380, AT1G50510,
AT1G50603, AT1G50660, AT1G50910, AT1G50920, AT1G50980, AT1G51055, AT1G51370, AT1G51405, AT1G51550, AT1G51580, AT1G51840, AT1G52220, AT1G52270, AT1G52390, AT1G52750, AT1G53080, AT1G53220, AT1G53325, AT1G53330, AT1G53350, AT1G53633, AT1G53640, AT1G53780, AT1G53785, AT1G54095,
AT1G54670, AT1G54680, AT1G54930, AT1G54950, AT1G55205, AT1G55240, AT1G55265, AT1G55535, AT1G55546, AT1G55790, AT1G55880, AT1G55890, AT1G55950, AT1G56060, AT1G56130, AT1G56140, AT1G56180, AT1G56220, AT1G56270, AT1G56520, AT1G56540, AT1G57620, AT1G57770, AT1G58090, AT1G59550,
AT1G59950, AT1G59960, AT1G59970, AT1G60000, AT1G60230, AT1G61353, AT1G61420, AT1G61430, AT1G61440, AT1G61450, AT1G61750, AT1G61770, AT1G62020, AT1G62150, AT1G62160, AT1G62181, AT1G62421, AT1G62422, AT1G62730, AT1G62970, AT1G62978, AT1G63110, AT1G63300, AT1G63350, AT1G63820,
AT1G63830, AT1G63855, AT1G63980, AT1G64140, AT1G64142, AT1G64150, AT1G64450, AT1G64490, AT1G64500, AT1G64618, AT1G64620, AT1G64680, AT1G64820, AT1G65020, AT1G65030, AT1G65070, AT1G65080, AT1G65230, AT1G65240, AT1G65950, AT1G66290, AT1G66475, AT1G66620, AT1G66820, AT1G66900,
AT1G67430, AT1G67470, AT1G67670, AT1G68200, AT1G68500, AT1G68580, AT1G68710, AT1G69000, AT1G69070, AT1G69100, AT1G69160, AT1G69485, AT1G69587, AT1G70080, AT1G70150, AT1G70220, AT1G70650, AT1G70750, AT1G71140, AT1G71180, AT1G71210, AT1G71370, AT1G71500, AT1G71760, AT1G71850,
AT1G72070, AT1G72110, AT1G72120, AT1G72160, AT1G72170, AT1G72270, AT1G72390, AT1G72410, AT1G72430, AT1G72500, AT1G72530, AT1G72740, AT1G72900, AT1G73050, AT1G73110, AT1G73320, AT1G73430, AT1G73480, AT1G73550, AT1G73560, AT1G73570, AT1G73750, AT1G73875, AT1G73885, AT1G73940,
AT1G74050, AT1G74240, AT1G74270, AT1G74280, AT1G74730, AT1G74780, AT1G74929, AT1G74940, AT1G75000, AT1G75170, AT1G75260, AT1G75335, AT1G75730, AT1G75740, AT1G75890, AT1G76140, AT1G76250, AT1G76510, AT1G76840, AT1G76878, AT1G76880, AT1G76920, AT1G77093, AT1G77370, AT1G77420,
AT1G77480, AT1G77530, AT1G77550, AT1G77570, AT1G77680, AT1G77770, AT1G77885, AT1G78040, AT1G78230, AT1G78265, AT1G78280, AT1G78400, AT1G78760, AT1G78850, AT1G78910, AT1G78990, AT1G78995, AT1G79120, AT1G79470, AT1G79540, AT1G79600, AT1G79660, AT1G79870, AT1G79915, AT1G80060,
AT1G80170, AT1G80230, AT1G80325, AT1G80470, AT1G80540, AT1G80550, AT1G80555, AT1G80610, AT1G80620, AT1G80720, AT1G80750, AT1G80831, AT1G80960, AT2G01010, AT2G01020, AT2G01021, AT2G01023, AT2G01260, AT2G01422, AT2G01480, AT2G01554, AT2G01667, AT2G01720, AT2G02061, AT2G02160,
AT2G02370, AT2G02400, AT2G02410, AT2G02570, AT2G02770, AT2G02835, AT2G02970, AT2G03110, AT2G03180, AT2G04090, AT2G04100, AT2G04390, AT2G04865, AT2G04870, AT2G05410, AT2G05632, AT2G05645, AT2G05995, AT2G06000, AT2G06420, AT2G06845, AT2G06908, AT2G06960, AT2G07180, AT2G07200,
AT2G07280, AT2G07521, AT2G07687, AT2G07760, AT2G07763, AT2G08986, AT2G10020, AT2G10608, AT2G11005, AT2G11852, AT2G13440, AT2G14095, AT2G14390, AT2G14700, AT2G14860, AT2G15110, AT2G15580, AT2G15610, AT2G15630, AT2G16015, AT2G16019, AT2G16020, AT2G16190, AT2G16270, AT2G16365,
AT2G16510, AT2G16668, AT2G16710, AT2G17033, AT2G17350, AT2G17360, AT2G17670, AT2G17695, AT2G17850, AT2G18100, AT2G18200, AT2G18400, AT2G18410, AT2G18750, AT2G18900, AT2G18930, AT2G18980, AT2G19180, AT2G19300, AT2G19410, AT2G19572, AT2G19630, AT2G19680, AT2G20060, AT2G20100,
AT2G20360, AT2G20362, AT2G20440, AT2G20450, AT2G20784, AT2G20920, AT2G20930, AT2G21130, AT2G21190, AT2G21195, AT2G21237, AT2G21385, AT2G21550, AT2G21670, AT2G21680, AT2G21690, AT2G21700, AT2G21780, AT2G21960, AT2G22030, AT2G22340, AT2G22360, AT2G22530, AT2G23060, AT2G23100,
AT2G23110, AT2G23118, AT2G23120, AT2G23171, AT2G23321, AT2G23348, AT2G23390, AT2G23400, AT2G23540, AT2G23672, AT2G23890, AT2G23940, AT2G24060, AT2G24360, AT2G24395, AT2G24410, AT2G24560, AT2G24615, AT2G25310, AT2G25570, AT2G25735, AT2G25737, AT2G25800, AT2G26160, AT2G26840,
AT2G27290, AT2G27480, AT2G27580, AT2G28460, AT2G28480, AT2G28507, AT2G28600, AT2G28790, AT2G28920, AT2G28990, AT2G29770, AT2G29810, AT2G30000, AT2G30060, AT2G30550, AT2G30560, AT2G30985, AT2G31018, AT2G31150, AT2G31410, AT2G31920, AT2G32415, AT2G32600, AT2G32630, AT2G32788,
AT2G33006, AT2G33010, AT2G33160, AT2G33180, AT2G33370, AT2G33550, AT2G33690, AT2G33840, AT2G33847, AT2G33855, AT2G34100, AT2G34300, AT2G34355, AT2G34360, AT2G34380, AT2G34530, AT2G34540, AT2G34580, AT2G34585, AT2G34590, AT2G34610, AT2G34740, AT2G34930, AT2G34970, AT2G35075,
AT2G35390, AT2G35410, AT2G35450, AT2G35460, AT2G35540, AT2G35580, AT2G35900, AT2G35920, AT2G36130, AT2G36200, AT2G36210, AT2G36220, AT2G36340, AT2G36480, AT2G36510, AT2G36670, AT2G36770, AT2G36950, AT2G37240, AT2G37310, AT2G37320, AT2G37555, AT2G37660, AT2G37820, AT2G37870,
AT2G37910, AT2G37980, AT2G38100, AT2G38330, AT2G38350, AT2G38730, AT2G38823, AT2G38870, AT2G39000, AT2G39020, AT2G39160, AT2G39415, AT2G39520, AT2G39530, AT2G39540, AT2G39690, AT2G40050, AT2G40270, AT2G40450, AT2G40660, AT2G40760, AT2G40765, AT2G40820, AT2G41120, AT2G41130,
AT2G41178, AT2G41225, AT2G41760, AT2G41870, AT2G41920, AT2G42020, AT2G42080, AT2G42270, AT2G42450, AT2G42720, AT2G42780, AT2G43090, AT2G43110, AT2G43140, AT2G43235, AT2G43260, AT2G43460, AT2G43540, AT2G43550, AT2G43760, AT2G43770, AT2G43780, AT2G43990, AT2G44040, AT2G44060,
AT2G44065, AT2G44195, AT2G44255, AT2G44260, AT2G44370, AT2G44420, AT2G44510, AT2G44630, AT2G44640, AT2G44730, AT2G44860, AT2G44870, AT2G45161, AT2G45300, AT2G45460, AT2G45520, AT2G45530, AT2G45630, AT2G45685, AT2G45920, AT2G46200, AT2G46250, AT2G46290, AT2G46308, AT2G46490,
AT2G46550, AT2G46780, AT2G46900, AT2G46915, AT2G47020, AT2G47250, AT2G47340, AT2G47370, AT2G47380, AT2G47530, AT2G47610, AT2G47680, AT2G47690, AT2G47780, AT2G47830, AT2G47844, AT2G47850, AT2G47870, AT2G47895, AT2G47960, AT2G48030, AT2G48075, AT2G48080, AT2G48130, AT3G01060,
AT3G01142, AT3G01202, AT3G01340, AT3G01472, AT3G01520, AT3G01620, AT3G01630, AT3G01705, AT3G01720, AT3G01820, AT3G01830, AT3G01850, AT3G01860, AT3G01920, AT3G01930, AT3G02065, AT3G02080, AT3G02290, AT3G02370, AT3G02420, AT3G02430, AT3G02530, AT3G02645, AT3G02740, AT3G02760,
AT3G02790, AT3G02930, AT3G03130, AT3G03150, AT3G03160, AT3G03180, AT3G03270, AT3G03290, AT3G03350, AT3G03370, AT3G03456, AT3G03626, AT3G03920, AT3G04040, AT3G04050, AT3G04500, AT3G04525, AT3G04650, AT3G04721, AT3G04732, AT3G04854, AT3G04890, AT3G05130, AT3G05170, AT3G05230,
AT3G05250, AT3G05540, AT3G05545, AT3G05570, AT3G05620, AT3G05700, AT3G05937, AT3G06142, AT3G06160, AT3G06210, AT3G06390, AT3G06470, AT3G06962, AT3G07030, AT3G07180, AT3G07185, AT3G07200, AT3G07215, AT3G07290, AT3G07440, AT3G07450, AT3G07620, AT3G07870, AT3G07910, AT3G08530,
AT3G08630, AT3G08640, AT3G08790, AT3G08820, AT3G08880, AT3G08930, AT3G09060, AT3G09110, AT3G09410, AT3G09430, AT3G09550, AT3G09570, AT3G09585, AT3G09630, AT3G09735, AT3G09980, AT3G10060, AT3G10080, AT3G10130, AT3G10405, AT3G10526, AT3G10680, AT3G10720, AT3G11120, AT3G11160,
AT3G11560, AT3G11591, AT3G11600, AT3G11760, AT3G11950, AT3G11960, AT3G12100, AT3G12150, AT3G12260, AT3G12345, AT3G12385, AT3G12390, AT3G12502, AT3G12730, AT3G12830, AT3G12860, AT3G13020, AT3G13030, AT3G13150, AT3G13175, AT3G13180, AT3G13190, AT3G13223, AT3G13224, AT3G13225,
AT3G13227, AT3G13280, AT3G13700, AT3G13740, AT3G13800, AT3G13882, AT3G14075, AT3G14120, AT3G14540, AT3G14670, AT3G14740, AT3G15055, AT3G15111, AT3G15200, AT3G15250, AT3G15251, AT3G15290, AT3G15780, AT3G16300, AT3G16590, AT3G16710, AT3G16990, AT3G17152, AT3G17530, AT3G17720,
AT3G17770, AT3G17780, AT3G18190, AT3G18230, AT3G18310, AT3G18362, AT3G18410, AT3G18530, AT3G18950, AT3G19360, AT3G19400, AT3G19440, AT3G19500, AT3G19508, AT3G19630, AT3G19890, AT3G20820, AT3G21215, AT3G21371, AT3G21380, AT3G21690, AT3G21755, AT3G21781, AT3G22070, AT3G22436,
AT3G22440, AT3G22980, AT3G23460, AT3G23600, AT3G23750, AT3G23940, AT3G24040, AT3G24068, AT3G24070, AT3G24506, AT3G24508, AT3G24516, AT3G24570, AT3G24580, AT3G24710, AT3G24750, AT3G25060, AT3G25150, AT3G25270, AT3G25577, AT3G25580, AT3G25790, AT3G25805, AT3G25870, AT3G26130,
AT3G26470, AT3G26490, AT3G26580, AT3G26610, AT3G26630, AT3G26670, AT3G26700, AT3G26720, AT3G26920, AT3G27120, AT3G27330, AT3G27340, AT3G27410, AT3G27416, AT3G27420, AT3G27520, AT3G27630, AT3G28200, AT3G28330, AT3G28370, AT3G28810, AT3G28980, AT3G29300, AT3G29305, AT3G29310,
AT3G29330, AT3G30222, AT3G30456, AT3G32200, AT3G32896, AT3G32905, AT3G32940, AT3G41761, AT3G41762, AT3G41768, AT3G41979, AT3G42130, AT3G42180, AT3G42560, AT3G42660, AT3G43250, AT3G43280, AT3G43290, AT3G43583, AT3G44006, AT3G44070, AT3G44400, AT3G44428, AT3G44704, AT3G44830,
AT3G45040, AT3G45050, AT3G45110, AT3G45443, AT3G45490, AT3G45740, AT3G45770, AT3G45840, AT3G45880, AT3G46070, AT3G46340, AT3G46730, AT3G47030, AT3G47070, AT3G47510, AT3G47630, AT3G47650, AT3G47660, AT3G47830, AT3G48140, AT3G48195, AT3G48209, AT3G48425, AT3G48490, AT3G48600,
AT3G48620, AT3G48800, AT3G48810, AT3G49200, AT3G49210, AT3G49490, AT3G49510, AT3G49645, AT3G49800, AT3G49830, AT3G50030, AT3G50140, AT3G50270, AT3G50540, AT3G50685, AT3G50790, AT3G50825, AT3G50895, AT3G51110, AT3G51120, AT3G51180, AT3G51190, AT3G51200, AT3G51210, AT3G51450,
AT3G51560, AT3G51570, AT3G52105, AT3G52130, AT3G52260, AT3G52390, AT3G52440, AT3G52470, AT3G52610, AT3G52740, AT3G52765, AT3G52790, AT3G52830, AT3G52860, AT3G53065, AT3G53580, AT3G53820, AT3G53930, AT3G53950, AT3G54100, AT3G54250, AT3G54360, AT3G54363, AT3G54366, AT3G54510,
AT3G54530, AT3G54625, AT3G54630, AT3G54940, AT3G55160, AT3G55680, AT3G55690, AT3G55780, AT3G56120, AT3G56430, AT3G56500, AT3G56600, AT3G56750, AT3G56870, AT3G57010, AT3G57210, AT3G57220, AT3G57480, AT3G57570, AT3G57700, AT3G57790, AT3G57960, AT3G58020, AT3G58110, AT3G58140,
AT3G58420, AT3G58440, AT3G58450, AT3G58470, AT3G58480, AT3G58600, AT3G58610, AT3G58660, AT3G58760, AT3G58795, AT3G59068, AT3G59300, AT3G59830, AT3G59890, AT3G60200, AT3G60270, AT3G60410, AT3G60960, AT3G60972, AT3G60980, AT3G61010, AT3G61290, AT3G61420, AT3G61560, AT3G61680,
AT3G61720, AT3G61790, AT3G61800, AT3G61810, AT3G61825, AT3G61930, AT3G62200, AT3G62360, AT3G62370, AT3G62580, AT3G62710, AT3G62870, AT3G63020, AT3G63380, AT3G63400, AT3G63480, AT3G66654, AT4G00030, AT4G00040, AT4G00085, AT4G00238, AT4G00342, AT4G00520, AT4G00585, AT4G00590,
AT4G00695, AT4G00840, AT4G00893, AT4G00895, AT4G00905, AT4G01040, AT4G01130, AT4G01140, AT4G01150, AT4G01328, AT4G01400, AT4G01410, AT4G01870, AT4G01995, AT4G02010, AT4G02160, AT4G02200, AT4G02360, AT4G02370, AT4G02465, AT4G02655, AT4G02725, AT4G02820, AT4G02940, AT4G03460,
AT4G03480, AT4G03620, AT4G03950, AT4G04790, AT4G04925, AT4G04940, AT4G05090, AT4G06701, AT4G07932, AT4G07950, AT4G07965, AT4G07990, AT4G08210, AT4G08460, AT4G08580, AT4G08867, AT4G09160, AT4G09580, AT4G09587, AT4G09649, AT4G09690, AT4G10030, AT4G10940, AT4G10950, AT4G11270,
AT4G11300, AT4G11410, AT4G11440, AT4G11450, AT4G11655, AT4G11790, AT4G11870, AT4G12060, AT4G12240, AT4G12370, AT4G13010, AT4G13500, AT4G13550, AT4G13630, AT4G13720, AT4G14100, AT4G14120, AT4G14190, AT4G14226, AT4G14695, AT4G14820, AT4G14900, AT4G14920, AT4G15030, AT4G15242,
AT4G15260, AT4G15450, AT4G15460, AT4G15520, AT4G15730, AT4G15810, AT4G15820, AT4G15885, AT4G15890, AT4G15953, AT4G15980, AT4G16040, AT4G16162, AT4G16215, AT4G16490, AT4G16550, AT4G16710, AT4G16748, AT4G16790, AT4G16900, AT4G16915, AT4G17453, AT4G17540, AT4G17560, AT4G18205,
AT4G18250, AT4G18300, AT4G19150, AT4G19190, AT4G19380, AT4G19390, AT4G19400, AT4G19440, AT4G19920, AT4G19940, AT4G20760, AT4G21010, AT4G21020, AT4G21065, AT4G21260, AT4G21310, AT4G21820, AT4G22240, AT4G22290, AT4G22350, AT4G22400, AT4G22720, AT4G22754, AT4G23103, AT4G23330,
AT4G23540, AT4G23950, AT4G24175, AT4G24204, AT4G24320, AT4G25070, AT4G25386, AT4G25410, AT4G25885, AT4G25890, AT4G25900, AT4G25930, AT4G26555, AT4G26600, AT4G26670, AT4G26810, AT4G26860, AT4G26870, AT4G26880, AT4G26980, AT4G26990, AT4G27350, AT4G27530, AT4G27870, AT4G27875,
AT4G27980, AT4G28005, AT4G28010, AT4G28020, AT4G28025, AT4G28060, AT4G28310, AT4G28362, AT4G28405, AT4G28564, AT4G28890, AT4G28990, AT4G29000, AT4G29250, AT4G29310, AT4G29410, AT4G29415, AT4G29480, AT4G29490, AT4G29570, AT4G29700, AT4G30097, AT4G30100, AT4G30320, AT4G30330,
AT4G30390, AT4G30750, AT4G30760, AT4G30780, AT4G30825, AT4G30872, AT4G31000, AT4G31010, AT4G31030, AT4G31060, AT4G31250, AT4G31340, AT4G31810, AT4G31875, AT4G32110, AT4G32250, AT4G32510, AT4G33060, AT4G33355, AT4G33560, AT4G33800, AT4G33930, AT4G33940, AT4G34180, AT4G34215,
AT4G34265, AT4G34310, AT4G34320, AT4G34540, AT4G34690, AT4G35320, AT4G35335, AT4G35725, AT4G35730, AT4G35910, AT4G36010, AT4G36370, AT4G36515, AT4G36660, AT4G36680, AT4G36770, AT4G36808, AT4G36850, AT4G37110, AT4G37280, AT4G37380, AT4G37480, AT4G38030, AT4G38040, AT4G38090,
AT4G38092, AT4G38120, AT4G38140, AT4G38200, AT4G38500, AT4G38552, AT4G38560, AT4G38660, AT4G38710, AT4G38932, AT4G39240, AT4G39404, AT4G39570, AT4G39590, AT4G39675, AT4G39700, AT4G39795, AT4G39870, AT4G39930, AT4G39986, AT4G40040, AT4G40045, AT4G40065, AT4G40070, AT59,
AT5G01175, AT5G01670, AT5G01780, AT5G01850, AT5G01880, AT5G01881, AT5G01910, AT5G01970, AT5G02060, AT5G02090, AT5G02180, AT5G02450, AT5G02570, AT5G02615, AT5G02640, AT5G02815, AT5G02870, AT5G02960, AT5G03090, AT5G03380, AT5G03660, AT5G03870, AT5G04047, AT5G04050, AT5G04160,
AT5G04170, AT5G04420, AT5G04440, AT5G04710, AT5G04885, AT5G04970, AT5G05240, AT5G05330, AT5G05370, AT5G05430, AT5G05435, AT5G05450, AT5G05550, AT5G05670, AT5G06043, AT5G06110, AT5G06120, AT5G06180, AT5G06210, AT5G06280, AT5G06330, AT5G06790, AT5G06810, AT5G07135, AT5G07140,
AT5G07225, AT5G07230, AT5G07650, AT5G07950, AT5G07960, AT5G08050, AT5G08055, AT5G08200, AT5G08250, AT5G08500, AT5G08540, AT5G08565, AT5G08770, AT5G08780, AT5G09240, AT5G09380, AT5G09390, AT5G09540, AT5G09560, AT5G09655, AT5G09975, AT5G09976, AT5G10130, AT5G10340, AT5G10625,
AT5G10650, AT5G10700, AT5G10710, AT5G10830, AT5G10890, AT5G10920, AT5G11230, AT5G11310, AT5G11580, AT5G11730, AT5G11850, AT5G11900, AT5G12010, AT5G12220, AT5G12880, AT5G12920, AT5G12930, AT5G13340, AT5G13350, AT5G13410, AT5G13470, AT5G13500, AT5G13830, AT5G13920, AT5G13950,
AT5G14011, AT5G14050, AT5G14120, AT5G14230, AT5G14440, AT5G14450, AT5G14580, AT5G14680, AT5G14720, AT5G14790, AT5G14850, AT5G14860, AT5G14970, AT5G15060, AT5G15070, AT5G15500, AT5G15510, AT5G15853, AT5G16220, AT5G16235, AT5G16250, AT5G16285, AT5G16286, AT5G16375, AT5G16520,
AT5G16720, AT5G16860, AT5G16930, AT5G17070, AT5G17165, AT5G17262, AT5G17280, AT5G17500, AT5G17560, AT5G17570, AT5G17630, AT5G17910, AT5G18150, AT5G18210, AT5G18255, AT5G18330, AT5G18525, AT5G18540, AT5G18590, AT5G18790, AT5G18800, AT5G19025, AT5G19050, AT5G19300, AT5G19350,
AT5G19370, AT5G19480, AT5G19680, AT5G19840, AT5G19850, AT5G19870, AT5G19875, AT5G19900, AT5G19950, AT5G19960, AT5G20060, AT5G20290, AT5G20370, AT5G20430, AT5G20550, AT5G20580, AT5G20660, AT5G20740, AT5G20790, AT5G20890, AT5G21020, AT5G21060, AT5G21100, AT5G21940, AT5G21960,
AT5G21970, AT5G22120, AT5G22150, AT5G22340, AT5G22355, AT5G22430, AT5G22620, AT5G22730, AT5G22870, AT5G23212, AT5G23250, AT5G23480, AT5G23950, AT5G24450, AT5G24480, AT5G24490, AT5G24570, AT5G24593, AT5G24690, AT5G25070, AT5G25080, AT5G25330, AT5G25550, AT5G25600, AT5G25754,
AT5G25800, AT5G25990, AT5G26080, AT5G26130, AT5G26330, AT5G26830, AT5G26840, AT5G26890, AT5G27330, AT5G27340, AT5G27370, AT5G27510, AT5G27860, AT5G27970, AT5G27980, AT5G27990, AT5G28090, AT5G28150, AT5G28295, AT5G28615, AT5G28750, AT5G28931, AT5G31412, AT5G32440, AT5G32470,
AT5G32613, AT5G33399, AT5G33406, AT5G35380, AT5G35760, AT5G35870, AT5G35890, AT5G35930, AT5G37050, AT5G38360, AT5G38670, AT5G38790, AT5G38820, AT5G39020, AT5G39080, AT5G39840, AT5G40490, AT5G40510, AT5G40645, AT5G40660, AT5G40670, AT5G40720, AT5G40847, AT5G41109, AT5G41750,
AT5G41760, AT5G41940, AT5G41980, AT5G41992, AT5G42092, AT5G42420, AT5G42570, AT5G43185, AT5G43245, AT5G43420, AT5G43960, AT5G44090, AT5G44220, AT5G44230, AT5G44310, AT5G44450, AT5G44540, AT5G44760, AT5G44940, AT5G45200, AT5G45360, AT5G45469, AT5G45472, AT5G45490, AT5G45510,
AT5G45700, AT5G45740, AT5G45745, AT5G45910, AT5G46670, AT5G47090, AT5G47130, AT5G47360, AT5G47660, AT5G47690, AT5G47930, AT5G48590, AT5G48710, AT5G48730, AT5G49138, AT5G49280, AT5G49500, AT5G49530, AT5G49555, AT5G49840, AT5G49850, AT5G50780, AT5G50830, AT5G50840, AT5G50860,
AT5G51110, AT5G51440, AT5G51490, AT5G51770, AT5G51900, AT5G52070, AT5G52130, AT5G52180, AT5G52370, AT5G52930, AT5G52950, AT5G52960, AT5G53260, AT5G53440, AT5G53480, AT5G53740, AT5G53800, AT5G53820, AT5G53895, AT5G54090, AT5G54300, AT5G54550, AT5G54940, AT5G54970, AT5G55040,
AT5G55060, AT5G55360, AT5G55460, AT5G55505, AT5G55508, AT5G55560, AT5G55580, AT5G55600, AT5G55610, AT5G55680, AT5G55720, AT5G55780, AT5G55840, AT5G55855, AT5G55960, AT5G56050, AT5G56369, AT5G56670, AT5G56880, AT5G56920, AT5G57170, AT5G57370, AT5G57410, AT5G57510, AT5G57567,
AT5G57887, AT5G57890, AT5G58150, AT5G58160, AT5G58450, AT5G58480, AT5G58490, AT5G58720, AT5G59060, AT5G59070, AT5G59140, AT5G59170, AT5G59480, AT5G59770, AT5G59900, AT5G59960, AT5G59970, AT5G60030, AT5G60460, AT5G60520, AT5G60548, AT5G60820, AT5G60840, AT5G61110, AT5G61180,
AT5G61340, AT5G61412, AT5G61490, AT5G62080, AT5G62150, AT5G62200, AT5G62370, AT5G62650, AT5G62930, AT5G62998, AT5G63000, AT5G63010, AT5G63080, AT5G63085, AT5G63195, AT5G63200, AT5G63340, AT5G63380, AT5G63690, AT5G63830, AT5G64090, AT5G64160, AT5G64320, AT5G64640, AT5G64710,
AT5G65000, AT5G65005, AT5G65180, AT5G65340, AT5G65445, AT5G65550, AT5G65560, AT5G65570, AT5G65615, AT5G65660, AT5G66080, AT5G66090, AT5G66240, AT5G66250, AT5G66260, AT5G66390, AT5G66658, AT5G66810, AT5G66840, AT5G66860, AT5G67010, AT5G67020, AT5G67090, AT5G67170, AT5G67220,
AT5G67290, AT5G67411, AT5G67430, AT5G67610, AtATG18a, ATCHX8, ATDOF4.2, ATERDJ3A, ATGSTF13, ATH9, ATKDSA2, ATL63, ATMIN7, ATMPK13, ATNTH1, ATP3, ATPD, ATPUP13, ATRER1C1, ATRPAC42, ATS1, AtS40-3, ATSRL1, ATSTE14B, ATSUV3,
ATVPS33, ATXR2, ATZW10, AUG4, AUG7, AVA-P4, AXS1, B120, B73, BAM6, BAP2, BBX13, BBX16, BBX21, BCDH BETA1, BET10, BGAL14, BGLU19, BGLU3, BGLU46, bHLH115, bHLH39, BHLH92, BIM2, BIP3,
BLH4, BON2, BPA1, BPS1, BPS3, BRCC36A, BRX, BSK1, BSK11, BSK4, BSK9, BT1, BXL1, bZIP16, BZIP25, CAD5, CAK1AT, CAK4, CalS7, CAND1, Cand6, CaS, CAT5, CAT6, CAX9,
CBF1, CBSX4, CCD1, CCP1, CCR1, CCR2, CCS, CDF1, CDI, CDKC2, CDS1, CEL5, CER4, CFIM-25, CFM2, CHR42, CHX18, CIB1, CIB22, cICDH, CID13, CINV1, CIPK15, CIPK17, CIPK18,
CIPK22, CIPK25, CIPK26, CIPK7, CKA1, CKA2, CKA3, CKB1, CKX3, CKX7, CLC2, CLE1, CLE13, CLE14, CLE40, CLH1, CLO4, CLPB3, CLPP6, CLV1, CMT2, CNI1, COL5, COP9, COR27,
COR47, COS1, COX17, CPD, cpHsc70-1, cpHsc70-2, CPK16, CPK17, CPNIFS, CPSF73-II, cPT1, CRD1, CRK24, CRR21, CRSH, CRT1a, CRT3, CSD2, CSI1, CSLB01, CSLE1, CSP3, CSP41A, CSY3, CTF18,
CUC1, CXIP4, CXXS2, CYCA3;2, CYCA3;4, CYP38, CYP51G1, CYP705A25, CYP706A1, CYP707A4, CYP709B2, CYP71A19, CYP71A25, CYP71B21, CYP71B9, CYP76C4, CYP83B1, CYP96A15, CYP97B3, CYSB, DAR4, DAZ1, DEAR2, DEG10, DEG14,
DEG15, DEG2, DEG6, DEP, DER2.1, DFO, DGD1, DGK5, DGK7, DGL, DGR2, DGS1, DHAR3, DHNAT2, DHS1, DI21, DIN11, DIR5, DL1E, DOF4.7, DOR, DPE2, DREB19, DRS1, DRT102,
DXPS1, DYW1, E2F3, EBS1, ECR1, ECT11, EDA10, EDA3, EDA4, EDA6, EDA9, EDR1, EIF2, EIF3B-2, EIF4B1, ELC, ELF7, ELF9, ELM1, ELO3, EMB1303, emb1473, emb1513, emb1796, EMB1873,
emb1967, EMB2219, EMB2421, EMB2654, EMB2758, EMB2771, EMB2775, EMB2788, EMB3126, EMB3143, EMB93, ENGase85B, ENO1, ENODL16, ENODL17, ENODL18, ENODL19, ENODL2, ENODL7, EPC1, EPS1, ERF10, ERF11, ERF12, ERF14,
ERF71, ERG28, EXL2, EXO70B2, EXO70D1, EXO70D2, EXO70F1, EXO70H4, EXO70H6, EXO84B, EXP3, EXPA18, EXPA9, EYE, FACT, FADA, FAH1, FAR6, FAS2, FBA4, FBS2, FBS4, FC1, FDM1, FDM3,
FEI1, FES1, FEZ, FHA2, FHIT, FHY1, FIP1, FKBP15-2, FLA17, FLS5, FLS6, FLU, FNR2, FOLT1, FRI, FRL2, FRO3, FRS2, FRS6, FTRA1, ftsh10, FTSH11, FTSH12, ftsh4, FtsHi1,
FUS5, FUS6, FUT12, FUT13, G3Pp4, GA3OX4, GAD2, GAF1, GAMMA-TIP, GAMT2, GAPCP-2, GATA3, GATA5, GATL5, GAUT3, GBF2, GCH, GCL2, GDI, GDPD4, GDPD5, GDU5, GEA6, GEK1, GEM,
GEX3, GG1, GGPS4, GH3.3, GH9B10, GH9B16, GH9B18, GIF3, GIK, GILP, GIP1, GlcNAc1pUT1, GLIP6, GLK2, GLT1, GLY1, GMII, GONST2, GPAT4, GPAT6, GPAT7, GPAT8, GPP1, GRIK2, GRP19,
GRX4, GSA1, GSK1, GSL1, GSTF10, GSTU12, GSTU13, GSTU6, GTA2, GTE8, GulLO4, H2AXA, HA5, HAG1, HAI2, HAM4, HB-1, HB-7, HB26, HBP5, HCC1, HD1, HDA05, HDA08, HDA7,
HDG12, HDG3, HDT4, HEB1, HGPT, HIT1, HIT3, HK5, HKL1, HKL3, HLS1, HMA5, HMGB4, HP6, HPL1, HPR, HRD, HRS1, HSA32, HSC70-1, HSFA1E, HSFA2, HSFB2A, HSFB4, HSP1,
HTR11, HUB1, HVA22K, HWI1, HY5, IAA20, IAA5, IAA7, IAGLU, IAR4, IGMT3, ILP1, IMD1, IMD2, IMPA-1, IMPA-2, IMS1, IPK2a, IPK2BETA, IPP2, IPT3, IQD24, IQD5, IRX14-L, ISPF,
ITPK4, JAZ3, JAZ8, KAI2, KAT3, KCS11, KCS19, KCS9, KDTA, KEA1, KRP2, KT5, LAC5, LAC8, LACS6, LARP6a, LBD11, LBD15, LBD22, LBD4, LCBK1, LCR4, LCR67, LEJ2, LEW3,
LFR, LHCB2.2, LHCB4.2, LINC1, LKP2, LOH1, LON3, LOS2, LOX1, LPA3, LPPbeta, LpxD2, LRX3, LSF1, LSM1B, LSP1, LST8-1, LSU1, LSU3, LTI30, LTP, LTPG1, LUL2, LUL3, LURP1,
LUT1, LWD2, LYK5, MAA3, MAK10, MAMI, MAML-4, MAP1D, MAP2A, MAPKKK17, MAPKKK18, MBD12, MBD4, MC1, MED22B, MEE12, MEE15, MEE31, MEE32, MEE39, MEE48, MEF19, MEF8, MENG, MES1,
MGP3, MGT4, MIF3, Mik, MIR156h, MIR157a, MIR172b, MIR447a, MIR777, MIR840, MIR845a, MIR848, MKK5, MKK9, MKP2, MLO9, MORF3, MPK6, MPL1, MRH2, MRPL11, MS5, MSL6, MSRA5, MSRB3,
MSRB5, MSS1, mtHsc70-1, MTM2, MTO2, MTP11, MUR3, MVD1, MYB109, MYB119, MYB25, MYB97, MYC3, NAC003, NAC004, NAC015, NAC032, NAC050, NAC070, NAC086, NAF1, NAGS2, NAP7, NATA1, NBP35,
NCED3, NCED4, NDA1, NdhN, NDL1, NDP1, NERD, NET3C, NF-YA6, NF-YB11, NF-YB2, NF-YC1, NF-YC7, NFD6, NFU2, NHL12, NHL3, NHX5, NHX6, NIC2, NIG, NIP3;1, NOXY38, NPGR1, NPH4,
NPX1, NRAMP1, NRAMP3, NRAMP6, NRPB5, NRPC1, NRT1.1, NS1, NSL1, NTMC2T5.1, NTRA, NTRB, NTRC, NTT, NUDT18, NUDT2, NUDT22, NUDT9, NUDX27, NUP1, OEP6, OFP12, OGG1, OLEO2, OMR1,
OPT5, ORA59, ORC2, ORC6, ORG1, ORP1A, ORP2B, OSM34, OTC, OTP43, OTP85, OXA1L, OZS1, P40, P5CS1, PAB2, PAB7, PABN1, PAC, PAD1, PAD2, PAI1, PAM68, PAP22, PAP23,
PAP26, PAP9, PARG2, PBD2, PCFS4, PCR1, PDC2, pde191, PDE312, PDE320, PDE327, PDE331, PDF1.2, PDF1.2b, PDF1.5, PDF1B, PDIL1-4, PDIL5-1, PDLP7, PDS1, PDV1, PERK3, PES2, PEX13, PEX19-2,
PEX6, PFC1, PFD3, PFK2, PFK6, PGI1, PGM, PGSIP8, PHB3, PHB4, PHOT2, Phox4, PHR1, PHT1;3, PHT3;1, PHT3;3, PHT4;2, PHYD, PI4K GAMMA 7, PID2, PIF3, PIN1, PIN1AT, PIN4, PIP1;5,
PIP1A, PIPK10, PIPK11, PLA-I{beta]2, PLDBETA1, PLL1, PLP3b, PLS, PME2, PME3, PME38, PMSR2, PMSR3, POLD4, POM1, POP1, PP2-A1, PP2-B1, PP2-B10, PP2-B11, PPa3, PPa6, PPAN, PR4, PRA1.B1,
PRA1.E, PRA1.F1, PRA1.F4, PRF1, PRF3, PRF5, PRMT10, PRMT1A, PRMT3, PRMT4B, PRORP2, PRP39, PRR7, PRS3, PS2, PSAD-2, PSAH-1, PSAH2, PSAO, PSAT, PSBR, PSD1, PSF1, PSK6, PSKR2,
PSRP5, PTP1, PTR1, PUB19, PUB24, PUB49, PUB9, PUM13, PUP15, PUP3, PUP5, PUP7, PYL13, PYL7, PYRB, QSOX2, QWRF3, RAB18, RAB1C, RABA1c, RABA1g, RABA2D, RABA4B, RABG3A, RABH1a,
RABH1c, RAD23B, RAD23C, RAD51C, RAD52-2, RAE1, RALFL15, RALFL33, RANGAP2, RAP2.9, RAPTOR1, RARE1, RBK1, RBL10, RBL14, RBL3, RBL7, RBOHA, RBOHB, RBP47B, RCF3, RECA1, RECQL2, RFNR1, RGL3,
RGP4, RH1, RH36, RHA3A, RHD1, RIC7, RIE1, RIN1, RIN4, RLK902, RLP14, RLP16, RLP26, RLP45, RLP5, RLP50, RMF, ROC1, ROD1, ROPGEF12, ROPGEF4, ROS3, RPA2, RPB5E, RPE,
RPL23AA, RPL3B, RPL3P, RPL9, RPS28, RPSAb, RPT4A, RPT6A, RSL2, RSR4, RST1, RSW10, RSW3, RUS2, RUXF, SAB, SAD2, SAMBA, SAR1, SAR3, SAUR21, SAUR27, SCL5, SCO1, scpl26,
scpl35, scpl40, SD3, SDH2-2, SDN1, SDN2, SEC15B, SEC5B, SECE1, SEF, SEH1H, SHA, SHD, SHOT1, SHV3, SHW1, SIB1, SIB2, SIEL, SIG2, SIGC, SIGF, SIP1, SIP2, SIR,
SIRB, SK13, SK20, SKdZeta, SKIP16, SKIP5, SKIP6, SKOR, SKS2, sks3, sks5, SKU5, SLAH2, SLG1, SLP1, SLP2, SMP2, SMT1, SNF7.1, SNM1, SNOR37-2, SNRK2.1, SNRK2.4, SOL1, SOS5,
SOX, SP1L4, SPDS2, SPL12, SPL2, SPP, SPPL3, SPPL4, SPPL5, SPS2, SQE2, SR34b, SR45a, SRC2, SRO1, SRO2, SS3, SSP4, STE1, STH, STL2P, STN8, STP4, STRS1, STT3A,
STY8, SUC1, SUC5, SULTR1;3, SUS2, SUVH4, SUVH6, SUVR4, SWI3B, SYN1, SYNC1, SYNC3, SYP123, SYP42, SYP52, TAF11b, TAF12, TAF15b, TAF2, TAFII21, TAP38, TAPX, TAR1, TAS2, TBL11,
TBL16, TBL22, TBL32, TBL45, TCH3, TCP8, TCTP, TDR1, TERT, TET12, TET13, TFL2, TH1, TH9, Tic20-I, Tic20-II, Tic20-V, Tic62, TIF3H1, TIL1, TIM44-1, TIM9, TIP, TIP2, TLP2,
TLP7, TLP8, TMM, TMN1, TMN7, TOC159, TOM22-V, TOM5, TOM6, TOM7-2, TOP1BETA, TPLATE, TPPB, TPS11, TRM10, TRM25, TRM82, TRO, TRXF1, TSPO, TT4, TT8, TTA2, U11/U12-31K, U2A',
U6-1, U6-26, UBC20, UBC28, UBC32, UBP17, UBP2, UBP21, UBP7, UCC2, UCC3, UCP3, UDG4, UGE2, UGP1, UGT71B6, UGT71C3, UGT72B3, UGT73B5, UGT78D2, UGT85A2, UGT85A4, UGT85A5, UGT85A7, ULI3,
UMAMIT1, UMAMIT43-psi, UMAMIT44, UNE10, UNE11, UNE18, UPL1, UPP, UPS2, URED, UREG, UTR1, UVI4, VAB1, VAD1, VAT1, VDAC4, VFB1, VIK, VIP3, VIP4, VPS20.2, VPS35C, VPS60.1, VRN5,
WAG2, WEE1, WIN1, WIP3, WNK8, WOX10, WRKY24, WRKY27, WRKY35, WRKY38, WRKY47, WRKY58, WRKY75, WTF1, WUS, WVD2, XCT, XIC, XID, XIF, XPO1A, XRN3, XT1, XTH12, XTH13,
XTH24, XTH6, XTH8, XXT3, XXT4, Y14, YLMG1-1, YLMG2, Z-ISO, ZAP1, ZAT6, ZCF61, ZDS, ZEU1, ZF14, ZF3, ZFP10, ZFP5, ZFP8, ZIP3, ZIP6, ZPR3, ZPR4

Family: AP2EREBP
Product: ethylene-responsive element binding factor 13
GEO sample: GSM1925093
